# vomeronasal organ glandular tissue

Organism: Mus musculus
Source: Alliance of Genome Resources curated wild-type expression
Aspect: anatomical structure

Genes expressed here (2):
- Nos1 (nitric oxide synthase 1, neuronal): (TS26, immunohistochemistry) PMID:12270041
- Vip (vasoactive intestinal polypeptide): (TS26, immunohistochemistry) PMID:12270041

Identifier: EMAPA:36666
Parent terms: part of vomeronasal organ
